Gene list: methylselenic acid
Species: Homo sapiens
Database: Harmonizome dataset CTD Gene-Chemical Interactions
Link: http://ctdbase.org/detail.go?type=chem&acc=C008493
Set type: chemical
Association: gene-chemical associations by manual literature curation
Measurement: association by literature curation

Genes (47):
- CCND1 (cyclin D1)
- BCL2L11 (BCL2 like 11)
- MAPK3 (mitogen-activated protein kinase 3)
- KLF4 (KLF transcription factor 4)
- CDKN1B (cyclin dependent kinase inhibitor 1B)
- ATF2 (activating transcription factor 2)
- NQO1 (NAD(P)H quinone dehydrogenase 1)
- CDK2 (cyclin dependent kinase 2)
- CASP3 (caspase 3)
- SP1 (Sp1 transcription factor)
- CDKN2A (cyclin dependent kinase inhibitor 2A)
- PARP1 (poly(ADP-ribose) polymerase 1)
- RB1 (RB transcriptional corepressor 1)
- ESR1 (estrogen receptor 1)
- EIF2A (eukaryotic translation initiation factor 2A)
- HSP90B1 (heat shock protein 90 beta family member 1)
- NCOA2 (nuclear receptor coactivator 2)
- CDKN1A (cyclin dependent kinase inhibitor 1A)
- GSK3B (glycogen synthase kinase 3 beta)
- EIF2AK3 (eukaryotic translation initiation factor 2 alpha kinase 3)
- BCL2 (BCL2 apoptosis regulator)
- FOXO3 (forkhead box O3)
- CDK4 (cyclin dependent kinase 4)
- BIRC5 (baculoviral IAP repeat containing 5)
- AR (androgen receptor)
- AKT1 (AKT serine/threonine kinase 1)
- ATF6 (activating transcription factor 6)
- NCOR2 (nuclear receptor corepressor 2)
- CDK1 (cyclin dependent kinase 1)
- MAPK1 (mitogen-activated protein kinase 1)
- NCOR1 (nuclear receptor corepressor 1)
- E2F1 (E2F transcription factor 1)
- CCNB1 (cyclin B1)
- CASP12 (caspase 12 (gene/pseudogene))
- DDIT3 (DNA damage inducible transcript 3)
- CASP9 (caspase 9)
- BAX (BCL2 associated X, apoptosis regulator)
- KLK3 (kallikrein related peptidase 3)
- CASP8 (caspase 8)
- CDC25A (cell division cycle 25A)
- NCOA1 (nuclear receptor coactivator 1)
- HSPA5 (heat shock protein family A (Hsp70) member 5)
- JUN (Jun proto-oncogene, AP-1 transcription factor subunit)
- CDK6 (cyclin dependent kinase 6)
- TXNRD1 (thioredoxin reductase 1)
- SPDEF (SAM pointed domain containing ETS transcription factor)
- CASP7 (caspase 7)
